Organism: Homo sapiens
Source: GenCC gene-disease validity submissions

Genes (1):
- GLB1 (galactosidase beta 1): strong (autosomal recessive, Genomics England PanelApp); supportive (autosomal recessive, Orphanet) PMID:24156116

Disease: GM1 gangliosidosis type 2
Identifier: MONDO:0009261
